Disease: lissencephaly 4
Species: Homo sapiens
Database: Alliance of Genome Resources disease annotations
Description: A microlissencephaly characterized by lissencephaly, severe brain atrophy, extreme microcephaly, and profound intellectual disability that has material basis in homozygous or compound heterozygous mutation in the NDE1 gene on chromosome 16p13.11.
Identifier: DOID:0112235
Synonyms: LIS4; lissencephaly 4 with microcephaly
Parent terms: is a autosomal recessive disease; is a microlissencephaly; is a intellectual disability; is a microcephaly
Evidence codes: IAGP association of genotype and phenotype

Associated genes (1):
- NDE1 (nudE neurodevelopment protein 1): implicated, IAGP
